Organism: Homo sapiens
Source: MSigDB 2026.2.Hs, GO biological process

Members (14):
ACVR1, MEF2C, MIR19B1, MYF5, MYF6, MYL2, MYOD1, MYOG, TBX1, TBX18, TBX2, TBX5, WNT3A, WT1

Gene list: GOBP_MUSCLE_CELL_FATE_COMMITMENT
muscle cell fate commitment
Exact source: GO:0042693
